Organism: Canis lupus familiaris
Source: Gene Ontology annotations
Aspect: biological process
Evidence codes: IEA electronic annotation

Genes annotated directly: involved in, IEA (11):
- SLC1A3 (solute carrier family 1 member 3)
- SLC25A12 (solute carrier family 25 member 12)
- A0A8I3NC10
- UCP2 (uncoupling protein 2)
- SLC1A2 (solute carrier family 1 member 2)
- SLC1A1 (solute carrier family 1 member 1)
- SLC25A22 (solute carrier family 25 member 22)
- SLC25A18 (solute carrier family 25 member 18)
- SLC25A13 (solute carrier family 25 member 13)
- SLC1A6 (solute carrier family 1 member 6)
- SLC1A7 (solute carrier family 1 member 7)

Further genes annotated to more specific terms (2):
SLC1A4 SLC1A5

GO term: L-aspartate transmembrane transport
The directed movement of L-aspartate across a membrane by means of some agent such as a transporter or a pore.
Identifier: GO:0070778
Parent terms: is a aspartate transmembrane transport; is a L-alpha-amino acid transmembrane transport
Child terms with annotated genes: L-aspartate import across plasma membrane (5)
